Organism: Danio rerio
Source: Alliance of Genome Resources disease annotations
Evidence codes: IEA electronic annotation

Associated genes (1):
- hoga1 (4-hydroxy-2-oxoglutarate aldolase 1): implicated via orthology, IEA based on HOGA1 (Hsa)

Disease: primary hyperoxaluria type 3
A primary hyperoxaluria characterized by recurring calcium oxalate stones that has material basis in homozygous or compound heterozygous mutation in the HOGA1 gene on chromosome 10q24.2.
Identifier: DOID:0111672
Synonyms: HOGA1-RELATED CONDITION; HP3; PH III; primary hyperoxaluria type III
Parent terms: is a primary hyperoxaluria
